Organism: Homo sapiens
Source: Harmonizome dataset TISSUES Text-mining Tissue Protein Expression Evidence Scores
Set type: tissue
Association: protein-tissue associations from automated text-mining of biomedical literature
Measurement: association by text-mining

Genes (22):
OPA3, SRA1, PGD, RPL32, CAD, RAB25, KDELR1, LSM4, MTRR, ADH4, MANBA, CTSH, SCP2, PGM1, PAPSS1, GAS6, SERPINB6, GPI, GIP, IDH2, HSPD1, CTSB

Set: achene
A small dry indehiscent one-seeded fruit (as of a sunflower) developing from a simple ovary and usually having a thin pericarp attached to the seed at only one point. (BRENDA Tissue and Enzyme Source Ontology, BTO_0000027)
